Organism: Homo sapiens
Source: Enrichr library Virus-Host PPI P-HIPSTer 2020
Set type: human proteins that interact, or are predicted to interact, with a virus or viral protein
Resource: http://phipster.org/

Genes (55):
AP2A1, APP, ARHGEF4, ATM, B2M, BAG3, BRCA1, CD8A, CDK2, CSNK2A1, CTNNB1, EGFR, ENO1, EP300, ERBB2, ERBB3, EZR, FN1, GRB2, GRK2, HLA-A, IGSF8, ITGA4, KIR3DS1, LGALS1,
LILRB1, LILRB2, MSN, NFKB1, NPM1, PFAS, PIK3R1, PSMB6, RELA, SFN, SQSTM1, SRC, STAT1, STAT3, SUMO1, SUMO2, TARS1, TERF1, TERF2, THBS1, TRIM21, UBC, UBD, VCAM1, YWHAB,
YWHAE, YWHAG, YWHAH, YWHAQ, YWHAZ

Gene set: Norovirus Hu/GII.4/NIHIC27.1/2012/USA capsid protein VP1 (gene: VP1)
